Organism: Xenopus laevis
Source: Alliance of Genome Resources disease annotations
Evidence codes: IEA electronic annotation

Associated genes (10):
- fam20c.L (family with sequence similarity 20 member C L homeolog): marker via orthology, IEA based on FAM20C (Hsa)
- fam20c.S (family with sequence similarity 20 member C S homeolog): marker via orthology, IEA based on FAM20C (Hsa)
- fgf2.L (fibroblast growth factor 2 L homeolog): implicated via orthology, IEA based on FGF2 (Hsa)
- fgf2.S (fibroblast growth factor 2 S homeolog): implicated via orthology, IEA based on FGF2 (Hsa)
- fgf23.2.L (fibroblast growth factor 23, gene 2 L homeolog): implicated via orthology, IEA based on FGF23 (Hsa)
- fgf23.2.S (fibroblast growth factor 23, gene 2 S homeolog): implicated via orthology, IEA based on FGF23 (Hsa)
- fgf23.L (fibroblast growth factor 23, gene 1 L homeolog): implicated via orthology, IEA based on FGF23 (Hsa)
- fgf23.S (fibroblast growth factor 23, gene 1 S homeolog): implicated via orthology, IEA based on FGF23 (Hsa)
- phex.L (phosphate regulating endopeptidase X-linked L homeolog): implicated via orthology, IEA based on PHEX (Hsa)
- phex.S (phosphate regulating endopeptidase X-linked S homeolog): implicated via orthology, IEA based on PHEX (Hsa)

Disease: X-linked hypophosphatemic rickets
A rickets that has material basis in X-linked mutations in the PHEX gene that lead to increased circulating levels of FGF-23, a phosphate-regulating hormone (phosphatonin), that leads to reduced renal phosphate reabsorption and consequently abnormal bone mineralization.
Identifier: DOID:0050445
Synonyms: FAMILIAL X-LINKED HYPOPHOSPHATEMIC VITAMIN D REFRACTORY RICKETS; XLH; XLHR; X-linked dominant hypophosphatemic rickets; X-linked hypophosphatemia; X-linked vitamin D resistant rickets
Parent terms: is a X-linked dominant disease; is a Familial Hypophosphatemic Rickets
